# A1-7 lateral longitudinal muscle 1

Organism: Drosophila melanogaster
Source: Alliance of Genome Resources curated wild-type expression

The only lateral longitudinal muscle in each of embryonic/larval abdominal segments 1-7.

Genes expressed here (1):
- dpr10 (defective proboscis extension response 10): (third instar larval stage, in situ reporter) PMID:30714906; (embryonic stage 17, in situ reporter) PMID:30714906; 1 more

Further genes annotated to more specific terms (8):
Csp, Ip6k, kn, Kr, l(3)H94, nau, sd, vg

Identifier: FBbt:00058428
Synonyms: A1-7 LL1; A1-7 pl2; A1-7 pleural longitudinal 2
Parent terms: is a lateral longitudinal muscle 1; is a A1-7 longitudinal muscle; is a ISN innervated muscle of A1-7
Child terms with annotated genes: muscle cell of A1-7 lateral longitudinal muscle 1 (8)
